hsa-miR-372-3p
Homo sapiens, ENCORI (starBase), predicted sites supported by Argonaute CLIP-seq

Targets (2064):
KDM5B, POU2F1, TSC22D1, POC1B-GALNT4, UNKL, PRPF4, DORIP1, TBC1D20, BAMBI, TTYH3, GINS4, ARL1, SYNJ2BP, ZNRF3, RNF38, PCMTD1, SCARA5, CLOCK, ELAVL2, EHD3, HNRNPUL1, BCCIP, MYNN, CYP26B1, PPP6R2,
SPATA7, RETREG3, ADORA2B, MDFIC, DUSP22, XRCC6, RABEP1, FAM222B, RIC8A, ETNK1, RFX3, NAGPA, SLC4A7, PPP1R21, PRMT5, ARHGAP35, GLRA3, BNC2, SAMD9L, HAUS8, IRF8, FOXJ3, ENTPD5, UBN1, CCS,
CSNK1G1, UBC, ZNF264, WDR37, LARP4, PTPN9, ZNF148, TLL1, ZMYND11, TSKU, MORF4L1, PBK, RAB11A, MLLT6, MED28, ERGIC1, CDCA8, PFKP, NF2, GAB1, SLC2A13, CNIH1, BARX2, TMEM267, JMY,
USP32, RAB3B, CCDC25, PTK2, SLC45A4, MYCN, PTDSS1, HECTD2, PLXNA1, RALGDS, AHRR, INO80D, ERC1, MAN1A1, GMFB, MINK1, SPATS2, TCF12, ZFX, ITPRIPL2, MOSPD2, CRAMP1, TFAP2C, USP16, ATP2B4,
NOL7, UBE2Q2, TET1, PIK3R1, TMEM109, SPART, GFAP, GAN, KBTBD2, RB1, GPAM, PANK3, CCP110, HPS5, CDC37L1, CMAS, ARMC5, SLC7A11, RPA2, TPRG1L, PRR14L, NBEA, MAP3K14, SAP30BP, SLC22A5,
MAT2A, DCTN4, VRK1, LCOR, CD44, DDX3X, GHITM, ELK4, SYK, BEND4, FNDC3A, AC104452.1, THSD4, ERO1B, GNPTAB, MFAP3L, PPP6R3, GOLGB1, HERPUD2, ZNFX1, IL6ST, LDOC1, URGCP, IRF2, FZD6,
OTX1, RPL13, TRIOBP, SEPTIN2, VLDLR, BMP6, TOR1AIP2, PROSER3, STC1, SLC30A7, SMARCAD1, ZNF484, SMAD6, C1QTNF6, ATP8B1, ZNF805, PPP4R3B, SH3BP5, TUFM, DUSP2, SERP1, DCUN1D3, KCNJ8, ATP11B, TNFRSF10B,
ALKBH5, NCOA7, SKIDA1, NUP43, UQCRC1, SNX25, GAK, SLC7A1, NICN1, ALPP, TMEM50B, CAV1, PPP1R26, GP2, ARL13B, INPP5F, TMEM167A, CRTC2, PTPA, NETO2, GNG12, CEP97, STC2, SLTM, MAPKAPK2,
SLC71A1, CIPC, WASL, MRPL43, U2SURP, REPIN1, DFFA, IRF1, SPRYD3, CNOT6L, EDEM1, COX10, DHDDS, IRX4, CDC40, EMG1, METTL4, HIF1A, AAK1, PLAGL2, HOOK3, CLUH, JPT2, ACAP2, SGK3,
CEP57, AL136295.5, SNX17, AC120057.2, LNPEP, RAD18, USP53, BRWD1, PBX3, CUX2, SAMD10, CYB5R3, SLC25A44, ZNF532, TMTC2, PHLPP2, ARHGAP5, PFN2, SCAMP1, CR2, PI4K2A, PLCB1, ITPRID2, FRYL, OTUD1,
OXR1, ROCK2, NTM, AL031708.1, RAN, NEDD4L, AHR, TWF1, ABL2, RETREG2, FAM13A, TMEM183A, ULK1, REST, TNRC6C, TEAD1, ERCC6, MAPK1, C5orf24, IQSEC1, MYO19, MKNK2, TADA2B, AC073612.1, PEX5L,
LRRC57, AC132217.2, RUFY2, DCP2, PHF6, UBE3C, TFAP4, TAGAP, MTHFR, CPOX, FKBP9, ADRB1, PHF1, ARHGAP42, MYO10, BCL6, ZNF417, MAT2B, PTCH1, VPS50, LARP1B, MAP3K3, ITPKB, KLHL24, TNFAIP1,
UBE2J1, SOBP, BFAR, KIF14, ATP2B1, SLC25A24, GIT2, KCTD10, NT5E, TOMM70, NR4A2, UHMK1, SEMA3C, PALM2AKAP2, ARID4B, GINM1, HSPH1, CPEB2, ST8SIA2, MTPAP, SLAIN1, SELENOT, CSRNP2, DGCR8, CCDC6,
KIF16B, STARD7, RNASEL, BMAL2, MYO9A, ZNF708, ATMIN, MRI1, KPNA2, SHCBP1, NPTX1, ZBTB18, MAPK7, UBTD2, PSD, GABPB1, STXBP1, FZD3, SIKE1, CSGALNACT1, INTS6, KHK, FRMD6, TVP23B, FNDC3B,
FEM1B, ARHGAP18, BBIP1, ACTL6A, GATD1, ADCY6, ARL8B, VPS35, LSM14B, HMGN3, PHACTR2, EFR3A, RO60, NNAT, ALDH5A1, CAAP1, XRN1, PDPR, LASP1, ARNT2, YOD1, ZNF704, ANKRD54, PSMB2, PKN2,
RNF141, ANGEL2, LIN52, PRKAB2, RAB35, CD99L2, MPZL1, USF1, STK40, MAPK9, CX3CL1, JAK1, AL445685.3, SATB2, SOX12, GOLGA3, ADCY2, ASAP1, COX20, USF2, HIF1AN, FAM120A, CCDC3, GINS1, TMEM131L,
ERBB3, USP30, NBL1, ZRANB1, HSPA4L, XRCC2, SHANK2, GDNF, RDX, ANO6, SUSD6, LDLR, EPDR1, TIMP3, CHST3, ALDH1A3, PDGFRA, ACTR1B, RC3H2, YWHAZ, STK11, SCAMP2, POGLUT3, ZNF724, DSTYK,
YME1L1, PHF14, LAMP2, AZGP1, GDPD1, DAB2, BEND7, ESR1, PKIA, ACADVL, ZNF239, MXD1, CSRNP1, SAMD8, RASSF2, EZR, IQSEC2, AC099811.2, FAM8A1, FICD, IL1RAP, TBL1XR1, FOXA1, RPS23, IRF9,
UACA, MYH10, IPO5, RPL27A, SPIN1, ZBED6, ZNF443, EEIG2, ARMC8, FURIN, RRN3, MIGA1, SLF2, TMOD2, GTPBP4, ZNF746, CDC50A, APPL1, UBXN2A, CMTM6, EHD4, ZDHHC1, RAPGEF2, MAP3K20, TERF2IP,
LUC7L2, LUZP1, ENTPD4, NBEAL2, ZNF317, FAM168B, ZNF770, MLLT1, ITGA11, SLC46A1, LCLAT1, BROX, FOXO3, MDM2, TET2, KDM2A, MTERF4, SNX8, TMEM87B, NPAS2, LUZP2, MFN2, EPHA2, DMRTA2, ZBTB43,
PALM, CLIC4, SON, ZNHIT6, TNFSF10, CDS1, BDKRB2, CEP350, FEM1C, SLC30A10, SYT16, ZNF697, LDLRAP1, CHML, UBA52, CCSER2, ERCC4, LTBP2, MMP3, RAB10, HELLS, ZXDB, MNT, CFLAR, PGRMC1,
C3orf52, F2R, CD320, GPATCH8, CDK6, PANX1, ITFG1, ECT2, ZBTB7A, NAA40, CAMTA2, ADAM9, PDS5A, LIMA1, CDV3, LNX2, AKAP11, TP53INP1, NHLRC3, MBNL1, ELOVL6, CCDC47, MFF, CASP7, ZXDA,
SASH1, RPL13A, LARP1, PRKCB, NUP62, VPS13A, TAX1BP1, HBP1, CCDC71L, TSPYL2, ERP29, DPP8, MLLT10, SLC6A11, PIGA, CDC23, ATP6V0E1, MCC, YTHDF2, NR2F2, GGA2, GBP3, GIMAP1-GIMAP5, DAZAP2, CAND1,
ARID5B, GIGYF1, IQGAP1, PBRM1, ATP1B3, RBM12B, MAB21L1, CPD, TRAM2, FASTK, AL603832.3, PECAM1, SLC17A7, GPR176, SPARCL1, NKX3-1, TUSC3, SLAIN2, MAP4K4, ESS2, DDI2, RAB18, MDM4, MYT1L, CYB5R5,
UBXN7, TMEM123, MGA, PIK3C2A, STK38, PLEKHA3, TRIP10, TRIM2, ZSWIM4, TMEM50A, REEP5, CDC42BPB, MTMR3, TMEM121B, PDRG1, CDC42EP3, SMARCC2, STOM, DPYSL2, ATF7, REEP3, RAB8A, RASD1, FBXW11, SMNDC1,
TMEM43, CEP192, TRIR, SLC50A1, TMT1A, FCHO2, SEC23IP, MAPK6, MBNL3, ZDHHC17, PAPOLA, GNL3L, PTBP2, SFXN2, CLSTN1, TCF4, PIGK, WIPF2, SGSM2, EXOC8, POGZ, AQP1, UBE2F-SCLY, ITCH, ZDHHC9,
ZNF791, DNAJB9, PDPN, SMYD2, C18orf32, CDC25A, PRRX1, ZNF597, PRRG1, NAA50, SPARC, UNC93B1, PTPRD, STX12, RBSN, TMEM178A, BTBD10, SEMA4B, TMEM64, PGM5, DDHD1, GUCY1A2, CYB5B, PHC3, SSU72,
SBNO1, IP6K1, OTUD7B, CAPRIN1, ABHD10, MAML2, ZKSCAN1, CALD1, WDTC1, HOXD8, CDKN2B, FBXO45, MAPRE3, AKT1, BCL3, TSC22D2, NLGN2, TPPP, TES, KIF11, UBE2W, SELENOI, SPRED2, SRPRB, THEM4,
CCND2, CAMTA1, S100A4, MRPS25, RASAL2, NFATC2IP, KIAA0513, SLC25A12, MAPK8, FKTN, NCAPD2, NXPE3, ABLIM1, SHOC2, COL4A2, CTSS, MBOAT2, SLC10A7, PDCD4, MPDU1, LMAN1, MAML1, HABP4, BRF1, PHF2,
GID8, GIMAP8, LATS2, CHURC1, TLR7, ESRP1, PRSS23, WDR33, MPZL2, POLE4, BTG1, PGAP1, GCC2, ZBTB33, NREP, EIF2AK2, TAOK2, IPO7, APCDD1, TNRC6B, HIC2, SRSF2, SUCO, G3BP2, OGT,
CDK2AP2, KIAA1191, RBBP6, STX3, COMMD6, TCAIM, RTL8A, VHL, TMEM127, SLC22A23, GPR137C, BTG3, SLC16A6, TBL1X, SLC35E1, NUP205, NAB1, KATNAL1, CRIM1, AREL1, PKMYT1, E2F7, AL121758.1, GALNT4, YWHAQ,
DNAJC27, FRS2, GDF11, MCCC2, NUFIP2, ENPP5, SFT2D1, MME, RCAN3, ARHGEF3, ENDOD1, GID4, FITM2, FBXL5, BTBD1, CREBZF, ZNF320, KIF23, CHRM2, MLXIP, NPAT, CPNE1, CITED2, RSBN1, SMAD9,
ELOVL5, USP24, PHACTR4, HYCC1, GUCY1A1, LIMD1, ABRAXAS2, XPNPEP3, PNPLA3, AL162417.1, ZC3H14, NPHP3, SFT2D2, LRRC59, SDC1, CAPN15, C6orf120, BLCAP, GABRA1, CELF1, STK17B, RRAGD, NEDD4, PTPN4, PTPN3,
ACVR2B, PKNOX1, HADHB, PAFAH1B2, SNPH, ADAR, SACM1L, CANX, ENPP4, MTDH, PHTF2, DDX5, PPP1R16B, ERO1A, PPP6C, SYT1, DPY19L3, PAM, TMEM14B, NCAPG2, PTPRG, ZNF714, NR2C2, MVK, JPT1,
QNG1, TANC1, ADGRL2, PDGFB, MBNL2, DYNLT1, AKTIP, GIPC2, LPXN, DCLRE1B, SRSF6, BPNT2, NACC2, DYRK2, GMEB1, OLIG1, TMEM170B, IFNAR1, IPCEF1, GABARAP, SCN1A, ZNF236, SVIL, ABHD3, ZNF180,
DCAF8, ORMDL3, MARCHF8, PFKFB3, SFMBT1, ZNF385A, SOX5, C9orf40, SECISBP2L, KLF10, XPR1, SYDE1, ST3GAL1, SLC35F5, SLC29A2, GALK2, BAHD1, EPHB4, FAM168A, MIDN, TMCC1, EIF1AD, TLNRD1, RHOC, TIMM17A,
VANGL1, GPR107, PIP4K2A, FOXJ2, ZFHX3, SPTY2D1, TBCEL, EIF4EBP2, HNRNPUL2, NFYA, MIGA2, FHIP2B, CEP170, ZNF217, COA5, UNC5D, ZBTB5, TMEM168, HELZ2, SSH2, JUNB, SCD5, FOXRED2, PON2, CDKN1A,
CNOT7, POFUT1, CCDC32, EMC1, ZBTB41, CMKLR1, ARHGAP29, HPGD, EEF2K, INO80, EIF5A2, WDR1, UBR3, TMEM138, NPM1, MRPL19, CARHSP1, ACBD5, TOLLIP, EIF4B, ARHGEF17, KIF1A, GALNT17, RPS6KA5, MYL12B,
NECTIN1, SNX12, ASH1L, APPBP2, WASF3, CAMK2D, CNOT12, REV3L, CCND1, ADARB1, RNF145, ZFYVE9, IRAK2, COL9A3, TNFRSF19, TSC1, OGA, CRY2, ZBTB20, CMTM3, GPR157, STK35, CHAF1A, TBC1D9, LIN7B,
CHD9, WASF2, NAGK, TSEN2, SH3BGRL2, CASP2, HNRNPUL2-BSCL2, GK5, EPC2, SSR1, MAP3K9, BCL2L2, AP1S3, PAK2, EZH2, CXCL6, UQCRC2, FBXL3, USP28, MEF2A, ATXN1, SHTN1, PSD3, NECAP1, SYAP1,
RBM25, YAP1, ZC3H6, SLC2A4RG, KLHL12, RBFOX1, SC5D, FBLN1, LGALSL, LYPD6, ZNF468, CACUL1, MTF1, BNC1, CALCOCO2, CARD8, PKD1, RNF169, HOXB3, KLHL42, TSG101, FOXP1, MSMO1, RUNX1, DNASE2,
ANKRD50, R3HDM1, DLG5, FANCM, SLC35D1, HIP1R, GPR137B, RAB11FIP1, CLCN6, GOLGA7, ALCAM, MEX3D, RCCD1, MYBL1, TRIM23, GMCL1, LEFTY2, CYBRD1, OTULIN, MAP3K7, FHIP2A, SAMTOR, ETF1, DENND11, HSD17B7,
SLC5A3, PLAG1, ATXN1L, GATAD1, CALU, NHSL3, CREB5, TAOK1, ZNF134, AC093884.1, IGF2, MXI1, BTF3L4, AZIN1, M6PR, RRP1B, NXF1, PDLIM5, PPP1R15B, ZNF431, LEFTY1, URI1, LRP6, RIT1, STX17,
NUAK1, CTSB, LRPPRC, SLC7A5, MED14, WDR20, TTL, RND3, H2BC3, MASTL, SFXN5, SNX13, SRFBP1, SNX9, PRR15, NIBAN1, QDPR, MATCAP2, LDLRAD3, TGFB1I1, PPP4R2, LETMD1, DHX40, FAM177A1, TCIM,
PIGM, USP6NL, TLCD4, HK1, CTH, RABGAP1, SH2B3, KMT2B, CAMSAP2, PPP4R1, CERK, CNOT11, CERS6, ACTR10, XRRA1, SUN1, GADD45B, FBH1, VGLL3, GBF1, BHLHE41, GRAMD1A, C5, CMTM4, SRPK1,
ACBD3, ARFGEF3, ATG101, RDH11, USP12, THAP1, LYSMD3, TNFRSF11B, NUDT11, DCUN1D4, CEP170B, MCL1, MAP3K12, USP31, METAP1, TBC1D13, TNPO1, NKIRAS1, ATP13A3, GRK3, SYT13, PGM2L1, LAMP1, AKIRIN1, THBS1,
IGF2BP1, POLR3G, KMT2A, TXNDC12, TXNDC9, TM2D2, PLSCR4, MCM3, TXNIP, KMT2E, CABLES1, AEBP2, BTBD7, ZFYVE21, MARCHF5, ZNRF2, LPCAT2, TMEM181, SP1, CAPRIN2, FAM3C, FNIP1, SMG1, TNKS2, PCDHAC1,
DNAJA2, MTMR4, VCP, YIPF4, C2CD2, CLIP4, PKD2, CBX7, MOB1B, VCPKMT, ZBTB37, RTN1, RBL1, CRYBG3, ARID4A, JRK, CENPQ, ANKMY2, TBX3, SIN3B, FBXO10, NCKAP5, ELOA, VEZF1, TOPORS,
PPIG, DUT, GAS1, ERBIN, GRIN2A, P2RX4, GOLM2, ZNF266, OCRL, ATAD2, SOS1, RNMT, EZH1, KIF1B, SLC38A1, BAG5, BNIP2, HSD17B11, POGLUT1, HYCC2, TNFRSF21, HEG1, FAM13B, MAML3, LGR4,
ADIPOR2, ZFHX4, DGKE, QKI, PROX1, KIF5A, BCL11B, DENND10, CASP8, UBE2I, DNAJC5, MTPN, NIPA1, CNOT4, DEDD, ZNF2, SPRY4, CEP164, SERINC1, TUSC2, RGL1, RPRD2, HMBOX1, WFS1, PAN3,
UBE2K, ZNF696, CCDC93, DIDO1, LRPAP1, F2RL1, MMD, CD69, AMOTL1, BCL2L11, DCAF7, MECP2, KLHL15, SRGAP1, CBFB, PALS1, FBXO31, PRKACB, SUGP2, MAP4, GDAP1, ZFP91, FBXO21, AKAP5, SMAD7,
TSPAN9, POLE3, RMND1, GOLGA4, FMNL2, KIF13A, MYLK, AVL9, INHBE, ARHGAP24, RAB11FIP5, CMPK1, SNX11, BUD23, CBX1, LAMC1, CEBPZOS, AP5S1, ATG12, ATRN, ZBTB34, DKK1, LCORL, UBAP2L, IMPDH1,
TIPARP, RPL37, ZNF627, PAQR3, GEN1, RAB22A, NIN, MEX3B, DCUN1D1, MTCL2, RPS6KA2, VDAC1, FKBP14, FOXF2, MRTFB, KLHL2, MAP7, MAP3K5, PTEN, SCN2B, ZNF202, YTHDF3, SCP2, LIMK1, IKZF2,
AKR7A2, IRF2BP2, ZBTB6, EID2B, NRBP1, NOL9, MARCHF7, ARIH1, ARL6IP1, USP3, UGT8, RUBCN, SLC67A2, RAB31, KLF9, RASGEF1A, TMBIM6, PRRG4, SERPINE1, TANC2, FMR1, GOPC, EIF3M, DAD1, CROT,
ITGB8, SLC33A1, SLC40A1, TMEM47, ATM, CAMK2N2, FOXQ1, POLR3H, CD109, ZFYVE26, ANK2, RELL1, STX6, RORC, EREG, SESN2, ADPRHL1, TUBB4B, HIPK3, RNF6, RNF149, BIRC5, PUDP, RNF128, RGS4,
ABCA1, ITGA4, GLE1, SLC2A4, RRM2, SNTB2, USF3, SRCIN1, ATG2B, CADM2, CSTB, MSTO1, RNF150, KMT2C, FAABTP, TGFBR2, RAB5B, PGAP6, LTAP1, TBC1D2B, BMPR2, GCNT4, LAPTM4A, KLHL20, ANKRD17,
CHMP3, TBC1D17, SLK, MED17, NDEL1, KDM1B, WDFY3, GCNT3, RPL17-C18orf32, GATAD2B, TFRC, STYX, MCM7, MAGI3, DDX20, F3, TACC1, DLG3, FEZ2, AMPD2, PPP3R1, PAWR, ANKFY1, PRKAR2B, CCDC14,
ITPR1, KLF11, TRIM22, E2F2, SLC41A1, KIAA1671, HP1BP3, ZNF12, KPNA1, KMT5B, TNRC6A, TMF1, JCAD, CDKN2AIP, LAMTOR5, SNRK, KLHDC10, IPO8, ST13, METTL14, S1PR1, SDC2, VDR, INTS14, CNOT6,
RASL11B, TRIM8, SACS, FYCO1, MMP2, RPP14, SKI, PDCD6-AHRR, IRGQ, RAP2C, LONP2, FMNL3, KCTD20, WDR26, NUP133, DCP1A, STK4, OTUD4, JAKMIP1, COQ7, BRMS1L, MAPRE1, SQSTM1, GRHL1, TRIM6,
MALT1, POLK, AEN, H2AZ2, NDUFAF3, ST3GAL2, TRIM37, TMEM245, BTF3, PTGFRN, GPR158, TET3, SENP1, TIGD5, ASB6, GRHL2, DIS3, CD46, SET, ANKRD29, EPS8, SCARB2, RAB5C, ARK2N, CELSR2,
GNB5, PSIP1, SOCS6, SNX16, AHNAK, RHOF, AKAP9, NABP1, POLQ, ELK3, CIP2A, SWI5, CRK, TRAPPC10, VEZT, LRATD2, ACADSB, MTUS1, MGAT4A, RPN1, RNF31, DST, PDIK1L, EPAS1, MKRN3,
CHERP, ILF3, DUSP3, MIMS1, AL135905.2, PLXNA2, TLE4, WNK3, HAPSTR1, CSNK1A1, ARL4C, MAP1B, DUS4L-BCAP29, TMPPE, FXR1, IFNAR2, STAG1, PRRT3, RBL2, NEO1, SRSF8, ZKSCAN8, PPHLN1, PURB, SEPTIN9,
SIRPA, FAM110C, KLF3, HEY2, RELA, PIAS2, ZBTB21, SPTBN1, VMA12, SLC6A15, ZNF717, CAPNS1, NFAT5, KCTD12, SRSF12, NPTXR, CDK2, DNM1L, MKLN1, DERL2, ASF1B, EFCAB14, PANK2, H1-0, CENPN,
THRB, TCEAL1, MKRN1, EIF4G2, MIER2, ARF3, DICER1, ICMT, SLC17A5, XPO7, ORAI1, PRKAA1, LIN7C, YES1, SLC7A2, SAR1B, MRPL18, IFNLR1, NAV2, BIRC6, ATF5, DDX3Y, REV1, TASOR, SOX11,
MID1, GNG2, SCAMP5, RSRC2, HIVEP2, DYNLT3, CAPN7, FOXF1, CREBRF, IGF2R, CHD2, PTP4A2, STARD4, MAP3K1, SIRT3, ZNF207, MYO6, BICD2, SGTB, SLC25A39, MIER3, ZNF473, FOXK2, NCR3LG1, SUZ12,
MSANTD4, PAFAH1B1, CHIC1, SRP54, BNIP3L, FGD4, FAM169A, EXPH5, ARHGAP12, PDE4D, SLC36A1, TRIM71, TTC9, LTV1, GALNT3, SRPX, FZD4, PIP4P1, GNS, LRRC58, ETV1, ATG2A, RBM47, TOB2, UBR5,
EPHA7, PHYHIPL, EGFR, GNB4, FAM117A, ACVRL1, RSRP1, IGDCC3, AP5B1, CEP55, PRPF40A, NSD2, MRPL24, DEF8, EMSY, SRRT, RBBP9, RORA, SGMS1, SLC46A3, PDCD2, RACGAP1, UQCC6, MBD5, RUNDC1,
PTPRT, RICTOR, ARPP19, GAS7, RAI14, ANKIB1, NR2C1, RSF1, RCAN1, TMEM25, LAMP3, SAMD12, PRNP, FILIP1L, HTD2, CUL3, ASAP2, CDCA7L, UBQLN4, ZNF626, MINDY2, KRAS, BAZ1B, ATE1, SNIP1,
MAL2, SMOC1, ZHX2, GOLGA1, SOD2, SSX2IP, ZNF260, SLC2A3, FBXO28, E2F1, PARD6B, ZNF280B, ARMH3, AP1G1, CARNMT1, SYNM, TRIP11, RAB8B, CSDE1, GNAI1, RSL1D1, WDR82, RPRD1B, BAZ2A, ARFGAP2,
SHMT2, PIGS, WDFY2, UCHL1, PPP3CA, DEK, SETD5, ZNF799, DTWD2, ANKRD52, MYO5C, FAM199X, BACE1, FBXL18, HMGA2, GOLM1, BACH1, PXYLP1, COX7A2L, SOX4, LRIG1, CEMIP2, CHRNA2, TRPS1, RSBN1L,
ZNF827, AGFG2, ITGA2, NCEH1, RLIM, SMCR8, COPS8, RORB, SOCS5, MEGF9, N4BP1, TRAPPC14, FAM219B, PPARA, ABCG1, TMEM9B, HPCAL4, ZNF367, BSCL2, NTN4, MED12L, FRMD4A, DDX6, SLC6A8, PPP2R2A,
ATG16L1, BCL7A, CCNJ, RBBP7, CNNM3, PPM1L, SMIM12, EEIG1, DNAJC9, CRCP, C6orf62, PDK3, TGOLN2, CD164, MSL1, SOWAHC, KBTBD6, DDX56, SIRT2, B4GALT3, ZNF326, INHBB, EPHA4, CNOT9, FBXO11,
TIMP2, ATP6V1D, TMX3, PTAR1, PALLD, TMEM100, CAMK2N1, TOM1L1, AC118553.2, TRAPPC4, ADAM19, PXDN, ARHGAP31, FAM120C, LHFPL2, RGMB, KAT6A, OSTM1, RPS6KA3, ZCCHC24, MYO1C, VAMP3, CIB2, IGHMBP2, TMEM200C,
BECN1, TBC1D2, RAPGEF5, ACSL4, ZNF605, CREB1, DCBLD2, DENND5B, ZNF800, ZC3H11A, FAM3A, GLCE, MRE11, LRP12, SLC39A6, AKAP1, GPBP1, ATP6V0A2, RNH1, AP001273.2, MARK1, SCML2, FAF2, STAT3, PTPDC1,
LARP4B, DDIAS, PREX1, POLD3, PARP1, PLPP3, CUX1, IKBIP, HACD3, IGF1R, LPGAT1, NAA30, HSPA8, NR4A3, WEE1, PGP, GPR180, PSME4, MIOS, MMP14, PPP1R3B, SS18L1, SPTLC2, SCLY, DDOST,
ABHD12, SYBU, SSH1, SPATA2, HECA, SMAD5, ZNF512B, SERTAD2, ABCE1, ZBTB4, TCF7L1, YTHDF1, SH3PXD2A, NCOA3, BCOR, GLUL, HNRNPA3, GNPDA2, THAP2, ALDH1L2, SIK1, VPS13C, SH3GLB1, PTP4A1, PRKAR1A,
CEP120, NR1D2, ZNF230, NUP58, MED13L, KDM6B, RGP1, NFIA, SEC16A, TNFSF11, CREB3L2, SUDS3, CHRM3, CRKL, SEC22C, TMEM9, VEGFA, NPC2, ATL3, CLCC1, MED9, ZBTB47, SLC25A36, ANKRD13C, TTPAL,
CTSA, SLC16A9, ZNF543, SMOC2, INTS6L, DYNC1LI2, APP, TNRC18, GSE1, EIF2S1, RAB11FIP4, ARFIP1, CCSAP, TEX2, SLC16A14, ARHGEF18, ALG10B, PDZD11, EXOC4, XPO6, ARL4A, GOSR1, CAPZA1, KIF3B, CFL2,
IPO9, RAB12, COG5, CTDSPL, CSRNP3, ZNF587, SRXN1, FRMPD4, TNFRSF10D, WAC, OSR2, NR3C1, CXCL8, SEMA7A, ANKRD9, UBN2, NFIB, GPR12, ARL5B, JOSD1, SETD7, APH1A, FJX1, KIF3C, RTL6,
TENT5C, ABI2, ZFP36L2, SYNJ2, MRPS16, CDH13, AGO1, PNKD, TCEA1, ZSCAN29, FNBP1L, ASF1A, ZC3H12C, APMAP, ASB1, CDHR1, UBTF, SYNE2, MAK16, HMGB3, TMOD3, PEAK1, AP2B1, EGLN3, EDA2R,
SRSF7, KEAP1, UBE2B, G3BP1, TRIB1, GIMAP5, PHF23, PPP1R9B, SLC60A2, KIRREL1, HSPA13, UEVLD, USP46, ATXN3, UNK, PURA, CIT, ADD1, CELF2, TIGAR, COMMD7, BTN3A1, NRP2, E2F3, TXLNA,
KLHL28, MAN1C1, CMTR2, ZBTB38, CACNA2D1, GLO1, SKA2, GATC, MFAP5, RAB23, SNX5, IER3IP1, RBAK, SEC23A, ZFPM2, EFNB1, MBD2, PRXL2C, FGFR1, ABHD2, ARFGEF2, TLCD3A, SLC24A3, ZNF711, MAP3K2,
CCDC137, LIF, ACSS2, MRPL17, STMP1, UGCG, CUL1, RAD23B, TTLL11, HAUS5, PIKFYVE, TUBB4A, SPOPL, KIT
